Organism: Mus musculus
Source: Gene Ontology annotations
Aspect: cellular component
Evidence codes: IBA biological aspect of ancestor; IDA direct assay; IEA electronic annotation; IMP mutant phenotype; IPI physical interaction; ISO sequence orthology; ISS sequence or structural similarity

Genes annotated directly (29):
- Fbxw8 (F-box and WD-40 domain protein 8): part of, IPI with Skp1 PMID:16880526
- Pnkp (polynucleotide kinase 3'- phosphatase): part of, IDA PMID:26774286
- Fbxl21 (F-box and leucine-rich repeat protein 21): part of, IDA PMID:23452855; IDA PMID:23452856; IBA
- Kdm2b (lysine (K)-specific demethylase 2B): part of, IEA; ISO
- Trim21 (tripartite motif-containing 21): colocalizes with, ISS; ISO
- Fbxo7 (F-box protein 7): part of, IEA; ISO
- Siah1a: part of, IMP PMID:15996101
- Skp2 (S-phase kinase-associated protein 2): part of, IDA PMID:17785450; IDA PMID:22464731; ISS; IBA; 2 more
- Cul1 (cullin 1): part of, IDA PMID:12140560; IDA PMID:12665572; IDA PMID:23452856; ISS; 3 more
- Usp47: part of, ISO; ISS PMID:19966869
- Fbxw7 (F-box and WD-40 domain protein 7): part of, ISS; ISO
- Fbxo24 (F-box protein 24): part of, IDA PMID:38470475
- Fbxl19 (F-box and leucine-rich repeat protein 19): part of, ISO; IBA
- Fbxl7 (F-box and leucine-rich repeat protein 7): part of, IDA PMID:22306998; IBA; IEA; ISO
- Fbxo4 (F-box protein 4): part of, IDA PMID:21911473; ISS; IBA; IEA; 1 more
- Fbxw11 (F-box and WD-40 domain protein 11): part of, IDA PMID:11896578; IBA; ISO
- Fbxo15 (F-box protein 15): part of, IDA PMID:12665572; IBA
- Fbxo25 (F-box protein 25): part of, IDA PMID:16714087; IBA
- Fbxo11 (F-box protein 11): part of, IEA; ISO
- Skp1 (S-phase kinase-associated protein 1): part of, IDA PMID:12140560; IDA PMID:12665572; IDA PMID:23452856; ISS; 2 more
- Fbxo2 (F-box protein 2): part of, IDA PMID:12140560; IBA; IEA
- Fbxl6 (F-box and leucine-rich repeat protein 6): part of, IEA; IBA
- Fbxo32 (F-box protein 32): part of, IBA; IEA; ISO
- Cacybp (calcyclin binding protein): part of, IMP PMID:15996101; IBA
- Fbxw5 (F-box and WD-40 domain protein 5): part of, IDA PMID:23314863; IEA; ISO
- Fbxo6 (F-box protein 6): part of, IDA PMID:12939278; IBA; IEA; ISO
- Arih1: colocalizes with, ISS; IEA; ISO
- Fbxl22 (F-box and leucine-rich repeat protein 22): part of, ISO; IBA; IEA
- Rbx1 (ring-box 1): part of, IDA PMID:12140560; IPI with Cul1 PMID:16880526; ISS; IEA; 2 more

Genes annotated directly: part of, ISS; IEA; ISO (4):
- Ccnf (cyclin F)
- Fbh1 (F-box DNA helicase 1)
- Fbxo46 (F-box protein 46)
- Fbxo3 (F-box protein 3)

Genes annotated directly: part of, IBA (26):
- Spsb2 (splA/ryanodine receptor domain and SOCS box containing 2)
- Spsb3 (splA/ryanodine receptor domain and SOCS box containing 3)
- Fbxo42 (F-box protein 42)
- Fbxl9 (F-box and leucine-rich repeat protein 9)
- Dmac2 (distal membrane arm assembly complex 2)
- Spsb1 (splA/ryanodine receptor domain and SOCS box containing 1)
- Fbxl13 (F-box and leucine-rich repeat protein 13)
- Fbxl12 (F-box and leucine-rich repeat protein 12)
- Amn1 (antagonist of mitotic exit network 1)
- Spsb4 (splA/ryanodine receptor domain and SOCS box containing 4)
- Cks2 (CDC28 protein kinase regulatory subunit 2)
- Cks1b (CDC28 protein kinase 1b)
- Fbxo45 (F-box protein 45)
- Fbxo48 (F-box protein 48)
- Fbxl4 (F-box and leucine-rich repeat protein 4)
- Cul2 (cullin 2)
- Fbxl14 (F-box and leucine-rich repeat protein 14)
- Fbxo22 (F-box protein 22)
- Fbxo39 (F-box protein 39)
- Tmem183a (transmembrane protein 183A)
- Fbxl20 (F-box and leucine-rich repeat protein 20)
- Fbxw4 (F-box and WD-40 domain protein 4)
- Fbxl8 (F-box and leucine-rich repeat protein 8)
- Nccrp1 (non-specific cytotoxic cell receptor protein 1 homolog (zebrafish))
- Cul5 (cullin 5)
- Fbxl16 (F-box and leucine-rich repeat protein 16)

Genes annotated directly: part of, ISS; IBA; IEA; ISO (11):
Btrc Fbxl15 Fbxl17 Fbxl2 Fbxl3 Fbxl5 Fbxo17 Fbxo27 Fbxo31 Fbxo44 Fbxo9

Shown not to apply (1):
- Fbxo45 : part of, IDA PMID:19398581

GO term: SCF ubiquitin ligase complex
A ubiquitin ligase complex in which a cullin from the Cul1 subfamily and a RING domain protein form the catalytic core; substrate specificity is conferred by a Skp1 adaptor and an F-box protein. SCF complexes are involved in targeting proteins for degradation by the proteasome. The best characterized complexes are those from yeast and mammals (with core subunits named Cdc53/Cul1, Rbx1/Hrt1/Roc1).
Identifier: GO:0019005
Synonyms: CDL1 complex; CRL1 complex; Cul1-RING ubiquitin ligase complex; cullin-RING ligase 1; SCF complex; Skp1/Cul1/F-box protein complex
Parent terms: is a cullin-RING ubiquitin ligase complex
